# Nephrocalcinosis

Organism: Homo sapiens
Source: Enrichr library Rare Diseases GeneRIF ARCHS4 Predictions
Set type: genes associated with a disease
Resource: https://www.ncbi.nlm.nih.gov/gene/about-generif

Genes (200):
A1CF ABCG8 ACOX1 ACOX2 ACSM2B ACY1 ADH1C AGXT2 AKR7A3 ALDH4A1 ALDOB ANG ANPEP ANXA4 AOC1 APOC3 AQP2 ARHGEF16 ASL ATP8B1 BHMT BHMT2 C1orf115 C1S C4A
C4B CDH16 CDH17 CDHR2 CDHR5 CDX1 CDX2 CES2 CFB CGN CLCNKA CLCNKB CLDN7 CLDN8 CLRN3 CMBL COBLL1 CREB3L3 CTNND1 CUBN CYP2C18 CYP2J2 CYP4A11 CYP4F12 CYP4F2
CYS1 DEFB1 DMGDH DPP4 DPYS EGF EHHADH ENPEP ENTPD5 ENTPD8 EPB41L4B EPCAM EPHX2 EPS8L2 EPS8L3 F11 F7 FABP1 FMO5 G6PC1 GATM GBA3 GJB1 GLYAT GLYCTK
GPA33 GPT GUCY2C H6PD HAO2 HGD HHLA2 HKDC1 HMGCS2 HNF4A HPN HPR HSD11B2 ISX ITIH1 KCNJ1 KCNJ16 KHK KL KNG1 KRT20 LGALS4 MALL MAOA MAOB
MAT1A MGAT4B MIOX MISP MLXIPL MOGAT2 MST1 MST1L MTARC2 MTTP MUC13 MYH14 MYO1C MYO1D MYO5B NAT2 NAT8 NHERF4 NPHS2 NR1H4 NR1I2 OAF OTC PAH PBLD
PCK1 PCK2 PDZK1 PHGR1 PKHD1 PLEKHG6 PLG PLS1 PRAP1 PROC PRODH2 PRR15L PRSS8 PTGER3 PTH1R PTPRH RARRES2 RBM47 RBP5 RNF128 RRBP1 SEC16B SELENOP SERINC2 SERPINA1
SGK2 SHMT1 SLC12A1 SLC12A3 SLC13A1 SLC13A2 SLC17A1 SLC17A4 SLC22A12 SLC22A2 SLC22A6 SLC22A8 SLC28A1 SLC2A2 SLC34A1 SLC38A3 SLC39A14 SLC39A5 SLC3A1 SLC51B SLC5A12 SLC60A1 SLC9A3 SMPDL3A SOWAHB
ST14 SUCLG2 TFCP2L1 TGOLN2 TINAG TJP3 TMBIM1 TMEM176A TMEM176B TMEM37 TMEM54 TMEM72 TMEM82 TSPAN8 TST UGT1A9 UGT2A3 UGT2B7 UMOD USH1C VIL1 VTN WDR72 XPNPEP2 ZG16
